GO term: intracellular glutamate homeostasis
Species: Macaca mulatta
Database: Gene Ontology annotations
Description: A homeostatic process involved in the maintenance of a steady state level of glutamate within a cell.
Identifier: GO:0090461
Synonyms: cellular glutamate homeostasis; glutamate homeostasis
Parent terms: is a intracellular amino acid homeostasis
Aspect: biological process
Evidence codes: IEA electronic annotation

Genes annotated directly: involved in, IEA (5):
SLC1A4, NAGS, KCTD7, GLS, SLC1A5
